GO term: guanine nucleotide transmembrane transport
Species: Canis lupus familiaris
Database: Gene Ontology annotations
Description: The process in which a guanyl nucleotide is transported across a membrane.
Identifier: GO:1903790
Synonyms: guanyl nucleotide transmembrane transport
Parent terms: is a guanine nucleotide transport; is a purine-containing compound transmembrane transport; is a nucleotide transmembrane transport
Child terms with annotated genes: cyclic-GMP-AMP transmembrane import across plasma membrane (4)
Aspect: biological process
Evidence codes: IEA electronic annotation

Genes annotated directly (1):
- SLC17A9 (solute carrier family 17 member 9): involved in, IEA

Further genes annotated to more specific terms (4):
- SLC46A2 (solute carrier family 46 member 2)
- SHOC2 (SHOC2 leucine rich repeat scaffold protein)
- LRRC8A (leucine rich repeat containing 8 VRAC subunit A)
- LRRC8E (leucine rich repeat containing 8 VRAC subunit E)
